Disease: retinitis pigmentosa 49
Species: Homo sapiens
Database: GenCC gene-disease validity submissions
Identifier: MONDO:0013405

Genes (1):
- CNGA1 (cyclic nucleotide gated channel subunit alpha 1): limited (autosomal recessive, Ambry Genetics); strong (autosomal recessive, Labcorp Genetics (formerly Invitae)) PMID:7479749 PMID:25268133; definitive (autosomal recessive, G2P) PMID:7479749 PMID:15570217
